Organism: Rattus norvegicus
Source: Gene Ontology annotations
Aspect: molecular function
Evidence codes: IBA biological aspect of ancestor; IEA electronic annotation; ISO sequence orthology

Genes annotated directly (1):
- Kdsr: enables, IEA; IBA; ISO

GO term: 3-dehydrosphinganine reductase activity
Catalysis of the reaction: NADP+ + sphinganine = 3-dehydrosphinganine + H+ + NADPH.
Identifier: GO:0047560
Parent terms: is a oxidoreductase activity, acting on the CH-OH group of donors, NAD or NADP as acceptor
